hsa-miR-5010-3p
Homo sapiens, DIANA-TarBase v9

Targets supported by HITS-CLIP (158):
ACVR1, ADNP, AGAP1, AGO4, AHSA1, AKAP11, AKAP12, APOLD1, ARHGAP32, ARL5B, ARL8A, ATRX, ATXN2L, BCKDK, BEND3, BPTF, BSDC1, CAMTA1, CAP1, CARMIL1, CD200, CELSR2, CEP97, CFAP20, CHL1,
CLIP1, CLK2, CNEP1R1, CNOT6, CNST, COP1, DAAM1, DCAF12, DCUN1D1, DDX47, DIP2C, DLD, DNAJC10, DNAJC18, DNAJC2, DYNC1H1, DYRK2, EHD1, EIF3M, ENSG00000285827, ETS2, FAT3, FUBP1, GATAD2B, GNAS,
GNB4, GNG3, GRID2, HAUS4, HERC1, HIVEP2, HNRNPDL, HOMER1, HPS5, HSF2, HSP90AB1, HSPD1, IL6ST, KARS1, KIAA0232, KLHL7, KMT2A, KTN1, LRCH1, LSM14B, LXN, LZTS2, MAGI2, MANEA, MAP1A,
MAPK6, MARCKS, MLLT10, MT-ND3, MTDH, MTF2, MYH10, MYH9, NAV2, NCAM1, NDUFS4, NEFM, NFE2L2, NLGN4X, NSA2, NXPH1, PACC1, PDXK, PGP, PHC3, PI4KA, PIAS1, PIK3R3, PITPNB, PITPNM2,
PKD2, PLCL1, POLR3A, PPP1R10, PPP4R1, PPP6C, PRPF40A, PRRC1, PRSS12, PSEN1, PSMA3, PUM2, QKI, RC3H2, RPL17, RPL17-C18orf32, RSRC2, RUNX1T1, SASH1, SCAF4, SCUBE1, SENP2, SETD2, SHPRH, SLC25A36,
SOX12, SPEN, SPTY2D1, ST3GAL5, STON2, SULF2, TANC2, TASOR, TBC1D13, TCF12, TDRD7, THBS1, TIAM2, TLE4, TMEM170B, TNRC6C, TPR, TRIM2, TUBB4B, TUG1, UBA6, UBQLN2, UBR1, UGP2, UNC13A,
VARS2, VCAN, VLDLR, ZFHX2, ZHX3, ZNF292, ZNF804A, ZNF92

Targets supported by HITS-CLIP, qCLASH (1):
- BRD10 (bromodomain containing 10)
